Organism: Homo sapiens
Source: Harmonizome dataset GeneRIF Biological Term Annotations
Set type: biological term
Association: gene-biological term associations from literature-supported statements describing functions of genes
Measurement: association by literature curation

Genes (21):
ATG16L1, BCL6, CASP3, CNOT1, CSF1R, DDX6, F13A1, F2, FKBP5, IL17A, IL6, MMP2, MYBPC3, MYLK, NEDD4, NODAL, NOTCH4, RAN, ROR2, SOX2, TNFRSF11B

Set: placing
